Organism: Rattus norvegicus
Source: Alliance of Genome Resources disease annotations
Evidence codes: IAGP association of genotype and phenotype; IDA direct assay; IEA electronic annotation; IEP expression pattern; IMP mutant phenotype

Associated genes (18):
- Vegfc (vascular endothelial growth factor C): marker via orthology, IEA based on VEGFC (Hsa)
- Tlr5 (toll-like receptor 5): marker via orthology, IEA based on TLR5 (Hsa)
- Hras (HRas proto-oncogene, GTPase): implicated via orthology, IEA based on HRAS (Hsa)
- Cdkn2b (cyclin-dependent kinase inhibitor 2B): implicated, IAGP PMID:16527513
- Ogg1 (8-oxoguanine DNA glycosylase): marker via orthology, IEA based on OGG1 (Hsa)
- Junb (JunB proto-oncogene, AP-1 transcription factor subunit): marker, IEP PMID:14674993
- Vegfa (vascular endothelial growth factor A): marker via orthology, IEA based on VEGFA (Hsa)
- Cdkn1a (cyclin-dependent kinase inhibitor 1A): marker via orthology, IEA based on CDKN1A (Hsa)
- Hrasl1 (HRas proto-oncogene, GTPase like 1): implicated via orthology, IEA based on HRAS (Hsa)
- Bcl2 (BCL2, apoptosis regulator): marker, IEP PMID:12167434
- Tp53 (tumor protein p53): implicated, IMP PMID:12167434 | marker, IEP PMID:9485768 | implicated via orthology, IEA based on TP53 (Hsa)
- Tnf (tumor necrosis factor): marker via orthology, IEA based on TNF (Hsa)
- Igf1 (insulin-like growth factor 1): marker via orthology, IEA based on IGF1 (Hsa)
- Cdkn2a (cyclin-dependent kinase inhibitor 2A): marker, IEP PMID:18804414 | implicated, IAGP PMID:16527513; IAGP PMID:17091472
- Fos (Fos proto-oncogene, AP-1 transcription factor subunit): marker, IEP PMID:14674993
- Sod2 (superoxide dismutase 2): marker via orthology, IEA based on SOD2 (Hsa)
- Stat3 (signal transducer and activator of transcription 3): implicated via orthology, IEA based on STAT3 (Hsa) | marker via orthology, IEA based on STAT3 (Hsa)
- Ager (advanced glycosylation end product-specific receptor): implicated, IDA PMID:17374970

Further genes annotated to more specific terms (44):
- Lgr5 (leucine rich repeat containing G protein coupled receptor 5)
- Ifng (interferon gamma)
- Ccnd1 (cyclin D1)
- Wdpcp (WD repeat containing planar cell polarity effector)
- Fancc (FA complementation group C)
- Fancl (FA complementation group L)
- Ada (adenosine deaminase)
- Cav2 (caveolin 2)
- Slc7a5 (solute carrier family 7 member 5)
- Hgf (hepatocyte growth factor)
- Sox2 (SRY-box transcription factor 2)
- Mmp9 (matrix metallopeptidase 9)
- Birc2 (baculoviral IAP repeat-containing 2)
- Brinp3 (BMP/retinoic acid inducible neural specific 3)
- Fosl2 (FOS like 2, AP-1 transcription factor subunit)
- Il10 (interleukin 10)
- Rictor (RPTOR independent companion of MTOR, complex 2)
- Fancf (FA complementation group F)
- Fancb (FA complementation group B)
- Jak3 (Janus kinase 3)
- Bub1b (BUB1 mitotic checkpoint serine/threonine kinase B)
- Jund (JunD proto-oncogene, AP-1 transcription factor subunit)
- Fosb (FosB proto-oncogene, AP-1 transcription factor subunit)
- Slc7a11 (solute carrier family 7 member 11)
- Slc3a2 (solute carrier family 3 member 2)
- Jun (Jun proto-oncogene, AP-1 transcription factor subunit)
- Gja1 (gap junction protein, alpha 1)
- Mtus1 (microtubule associated scaffold protein 1)
- Map2k4 (mitogen activated protein kinase kinase 4)
- Il2 (interleukin 2)
- Fgfr3 (fibroblast growth factor receptor 3)
- Adipoq (adiponectin, C1Q and collagen domain containing)
- Il33 (interleukin 33)
- Fosl1 (FOS like 1, AP-1 transcription factor subunit)
- Fancm (FA complementation group M)
- Mir155 (microRNA 155)
- Slc1a5 (solute carrier family 1 member 5)
- Met (MET proto-oncogene, receptor tyrosine kinase)
- Erbb3 (erb-b2 receptor tyrosine kinase 3)
- Fanci (FA complementation group I)
- Fubp1 (far upstream element binding protein 1)
- Erbb4 (erb-b2 receptor tyrosine kinase 4)
- Fancg (FA complementation group G)
- Il1rl1 (interleukin 1 receptor-like 1)

Disease: tongue disease
A mouth disease located in the tongue.
Identifier: DOID:10944
Synonyms: microglossia; microglossias; tongue diseases
Parent terms: is a mouth disease
Child terms with annotated genes: ankyloglossia (1); Tongue Neoplasms (48)
